sterol metabolic process (GO:0016125)
Danio rerio, FishEnrichr library GO Biological Process 2018

Set type: genes annotated to a Gene Ontology biological process

Genes (26):
- apoa1a (apolipoprotein A1a)
- arv1 (ARV1 fatty acid homeostasis modulator)
- ch25h (cholesterol 25-hydroxylase)
- ch25hl1
- ch25hl2 (cholesterol 25-hydroxylase like 2)
- cyp11a1.1 (cytochrome P450 family 11 subfamily A member 1, tandem duplicate 1)
- cyp11a1.2 (cytochrome P450 family 11 subfamily A member 1, tandem duplicate 2)
- cyp11c1 (cytochrome P450, family 11, subfamily C, polypeptide 1)
- cyp26a1 (cytochrome P450 family 26 subfamily A member 1)
- cyp26b1 (cytochrome P450 family 26 subfamily B member 1)
- cyp26c1 (cytochrome P450 family 26 subfamily C member 1)
- cyp51a1 (cytochrome P450 family 51 subfamily A member 1)
- dhcr7 (7-dehydrocholesterol reductase)
- faxdc2 (fatty acid hydroxylase domain containing 2)
- hmgcra (3-hydroxy-3-methylglutaryl-CoA reductase a)
- hmgcrb (3-hydroxy-3-methylglutaryl-CoA reductase b)
- lbr (lamin B receptor)
- msmo1 (methylsterol monooxygenase 1)
- mvk (mevalonate kinase)
- nsdhl (NAD(P) dependent 3-beta-hydroxysteroid dehydrogenase NSDHL)
- sc5d (sterol-C5-desaturase)
- si:ch1073-429i10
- soat1 (sterol O-acyltransferase 1)
- soat2 (sterol O-acyltransferase 2)
- sqlea (squalene epoxidase a)
- tm7sf2 (transmembrane 7 superfamily member 2)
